Organism: Homo sapiens
Source: ChEA3 tissue library, innate immunity
Content: genes co-expressed with the factor in samples of this tissue

Co-expressed genes (300):
HSDL1, TTC3, LRRC7, FNBP1L, KIF3A, GNAI1, EGLN1, PPFIA2, NOVA1, ZNF606, RBFOX2, CHL1, NREP, MORN4, DCX, KLC1, PAK3, KIAA0408, RUNX1T1, KIAA1549, ABI2, KIF21A, CTNND2, SOX11, ROBO2,
MAP2, STOX2, MAP6, POU4F1, ZIC1, NMNAT2, SEMA6A, RCN2, TMEM178B, CASK, RAB3C, CACNA2D1, IRX2, NRXN1, DLG2, SCN3B, KLF12, RFX4, CNTN4, ANK2, GNG2, MAPK10, ADGRB3, MAGI1, GOLGA6L9,
KIF5C, MYT1L, HMGN1, NFIA, FAT3, ARK2C, EBF2, GRIA2, NPAS3, DCLK2, SNAP91, CXADR, RP3-403A15.5, PTPRD, DYNC1LI2, PNMA2, TCAF1, RCOR2, ARHGAP21, DCLK1, GRIA3, CASD1, ELAVL2, SRCIN1, CD24,
VANGL2, PDZRN3, TUBB2B, GRIA4, PNMA8A, GPM6B, POU3F2, ASXL3, SCHIP1, SRGAP3, EBF3, KIAA1549L, PFN2, DPYSL3, TSPAN6, CSRNP3, B3GALNT1, WNK3, ZNF711, FRRS1L, NOL4, DACH1, RBFOX1, ST8SIA1, PPP2R2B,
GPM6A, ADGRL3, NAPB, IFT38, TRIM2, SERTAD4, TUB, SOBP, ZNF536, MYEF2, SOX9, ARL10, NAP1L1, RP11-382A20.3, NUDT3, SLC35F1, CNTN1, FAM171A1, MAGI3, OBSL1, CHD7, EN1, ATCAY, POU3F3, ROBO1,
KIF26B, HTATSF1, ADCY1, ST8SIA2, FGF11, GOLGA2P10, PAX3, NAP1L3, KIF5A, DDAH1, GABRB3, ANKRD50, RGMB, SCD5, TMEM35A, CDH2, PPFIA4, GRIN2B, OGA, SCN3A, MAP9, CADPS, POU3F4, SLC17A6, DZIP1,
TMEFF1, PGAP1, PEG3, FEZ1, DPP10, NUDT11, NEO1, CRMP1, NCBP2, SPTBN1, NEUROD6, REEP1, KBTBD6, CBX1, IL17RD, SYT13, KIFAP3, PCDHB2, MYH10, ZNF608, CACHD1, ZNF532, MBOAT2, SOX1, ATRX,
PGAP4, PKIA, AGAP1, AUTS2, FZD3, SORBS1, NLGN4X, GRIA1, NBEA, PRR36, WNT3, MTURN, CTNNA2, LRATD1, PIK3R3, NOVA2, ARFGEF3, AKAP6, MN1, KCNQ2, FIBIN, USP22, NCAN, RAB6B, SLAIN1,
NTM, KLHDC8A, PAK5, MCF2L, CLVS2, NADK2, NRG3, FLRT3, SCAMP1, CDK5R1, SOX4, MATR3, RUNDC3B, CASTOR3P, PPP1R3C, NR2F2, NSG2, RFX3, NOS1AP, GPRASP1, ADGRL2, NUDT10, RUFY3, ZIC3, CLASP2,
CPLX2, ZIC2, ADCYAP1R1, THSD7A, MEGF10, PPP1R9A, TMEM132C, NDRG4, ST6GAL2, TNKS, CNR1, TFAP2B, PYGO1, HLTF, PIP4K2B, RGS8, CA10, AFDN, NHLH2, PSD2, SDK1, FHOD3, MAP1B, ELAVL4, NFIB,
SHC3, SNCAIP, SIX2, DLG5, ZIC4, ADCYAP1, KCNQ3, DPYSL5, DIRAS1, FIGN, CFDP1, TSPAN5, EPHA7, SCN2A, JAM2, NFASC, SEPTIN3, NCAM2, BNIP3, LMX1B, SV2A, ABAT, EPB41L4B, UNC5D, SYT1,
TMTC4, BSN, PLPPR4, KAZN, ENO2, PHF21B, MAST1, DLG3, PCDH10, SMARCA1, LRCH2, NINL, ARHGEF25, EFNB3, IGDCC4, ELMOD1, FSTL5, INA, MEX3A, MID1, WASF3, PHYHIPL, LMTK3, KLF7, PTPRG

Transcription factor: ZNF84 (zinc finger protein 84)
